GO term: clathrin binding
Species: Candidozyma auris
Database: Gene Ontology annotations
Description: Binding to a clathrin heavy or light chain, the main components of the coat of coated vesicles and coated pits, and which also occurs in synaptic vesicles.
Identifier: GO:0030276
Parent terms: is a protein binding
Child terms with annotated genes: clathrin light chain binding (1)
Aspect: molecular function
Evidence codes: IEA electronic annotation

Genes annotated directly (2):
- B9J08_001427: enables, IEA
- CJI97_004474: enables, IEA

Further genes annotated to more specific terms (1):
B9J08_003069
